Organism: Candida albicans SC5314
Source: Candida Genome Database phenotype annotations

Genes whose perturbation gives this phenotype (1):
- JEN2 (Jen2p): null, homozygous diploid, classical genetics PMID:19968788

Phenotype: nutrient uptake: decreased rate (malic acid)
Parent terms: is a nutrient uptake: decreased rate
